Disease: extrapyramidal and movement disease
Species: Homo sapiens
Database: Alliance of Genome Resources disease annotations
Identifier: DOID:13839
Parent terms: is a movement disease
Evidence codes: IAGP association of genotype and phenotype

Associated genes (1):
- CYP2D6 (cytochrome P450 family 2 subfamily D member 6 (gene/pseudogene)): implicated, IAGP PMID:11927839
